Organism: Homo sapiens
Source: MSigDB 2026.2.Hs, WikiPathways

Members (12):
HBD HBG2 LDB1 HBG1 HBA2 TAL1 HBB HBZ GATA1 HBE1 LMO2 HBA1

Gene list: WP_HEMOGLOBIN_SWITCHING_EMBRYONIC_FETAL_AND_ADULT
Hemoglobin switching embryonic fetal and adult
Exact source: WP5605
